biomineral tissue development
Homo sapiens, Harmonizome dataset GO Biological Process Annotations 2025

Formation of hard tissues that consist mainly of inorganic compounds, and also contain a small amounts of organic matrices that are believed to play important roles in their formation. (Gene Ontology, GO_0031214)

Link: http://amigo.geneontology.org/amigo/term/GO:0031214
Set type: biological process
Association: gene-biological process associations from curated gene annotations
Measurement: association by literature curation

Genes (11):
- ALPL (alkaline phosphatase, biomineralization associated)
- AMELX (amelogenin X-linked)
- CEMP1 (cementum protein 1)
- COL1A1 (collagen type I alpha 1 chain)
- DDR2 (discoidin domain receptor tyrosine kinase 2)
- FAM20A (FAM20A golgi associated secretory pathway pseudokinase)
- FAM20C (FAM20C golgi associated secretory pathway kinase)
- MEPE (matrix extracellular phosphoglycoprotein)
- OC90 (otoconin 90)
- OTOL1 (otolin 1)
- TSPEAR (thrombospondin type laminin G domain and EAR repeats)
